Pathway: Nad(+) biosynthesis via the salvage pathway (NADSAL)
Species: Drosophila melanogaster
Database: FlyBase metabolic pathways
Identifier: FBgg0002073
Parent terms: subgroup of Cofactors, carriers and vitamin metabolism (COCAVIT)

Members (9):
Nadsyn, Nadk2, Nmnat, Nadk1b, Naprt, Nadk1a, Naam, CG12016, CG7943
